# ZNF333 (zinc finger protein 333)

Organism: Homo sapiens
Source: ChEA3 tissue library, breast
Content: genes co-expressed with the factor in samples of this tissue

Co-expressed genes (300):
ALG14, CACNA1A, HNRNPA1P54, SLC3A1, PCNX2, PGBD4, TRIM72, ZNF70, PPIL6, GPLD1, ZNF268, HMGN1P14, PCDHB1, SUZ12P1, RP5-994D16.11, PPM1N, EMX2, SCUBE1, IL5RA, SPATA17, MTHFD2P1, PTGIR, CELF5, CNR2, SULT1A1,
SRGAP2B, ZNF26, ZNF66, PIAS2, TBR1, RPS3AP46, RP11-113I24.1, LMO3, MIR9-1HG, ERCC4, SYT14, YIPF4, FAM76A, LRRC37A, EFR3B, AC000367.1, ZNF546, FGF8, SAG, SERAC1, ZSWIM1, ZNF688, CELF4, GCM1, CDKL1,
ANKS1B, ABC7-42418200C9.1, ZNF506, GPALPP1, RNASEH2B, ZNF578, FBXO48, TIMM50, CNKSR2, FOXP2, CDKL5, TTC39C, SLFN12L, ATXN3, ELAVL3, MYO3B, NIFKP4, ZNF280B, KLLN, RP11-153M7.3, BCDIN3D, GPR85, SLC30A7, SYCP3, GBP1P1,
TMEM192, SLC38A6, SPATA4, ASB3, CTD-2369P2.10, ZC2HC1C, EML6, WTIP, C4orf36, SCLY, SHOX, RP11-154D6.2, ZNF286B, CSF2RA, RAB2B, GPR35, DCUN1D3, PCDHA4, KCNMB1, ATP9B, DAW1, GSTO2, HLA-DQA1, TMEM212, TOGARAM2,
KLRD1, SHISA9, CD3G, DPP6, L2HGDH, GABBR2, ABCC9, GSG1, PAK3, GNRHR2, ZNF493, PARP15, LLNLF-187D8.1, NANOG, GDPGP1, CA5A, COL19A1, ZC3H11D, WDPCP, TVP23C, RP5-1000K24.2, GYG2P1, SLC25A48, GRM3, ZNF611,
ODF2L, MTRFR, SPP2, SCRG1, ZNF670-ZNF695, SLC60A2P1, PPARA, GTF2H5, PDGFA, HERC2P8, MORN3, GALR1, ZSCAN5A, MTO1, FAM241A, HIF3A, CFAP69, ORC4, LCLAT1, ALG11, UGT2A1, DNAL1, RHD, CAPS2, AC006509.7,
HERC2P5, AC008686.1, CCDC125, STK33, TPH2, KPNA5, CHST12, RPS2P45, SLC24A2, OPA3, FSIP2, CCR4, RP11-74M13.4, SULT1B1, FKBP9P1, ZNF414, ERVW-1, CEBPZOS, AL023806.1, ZNF471, DCLRE1C, MCF2L2, RP11-43P5.1, TEX35, HTN1,
AFMID, KHDC1, SENP2, AC091493.1, MYOG, ZNF500, MRO, ASTN2, ZNF483, HTN3, KIR3DX1, FGF13, ANKRD36BP2, CYB5R5, EFCAB12, EYS, NTNG1, HHLA1, EPPIN, SFI1, COL28A1, PPP5D1P, WNT3, RPLP0P2, KLHL33,
ZKSCAN3, SLC30A4, INO80C, IYD, CYP3A5, CRYBB2P1, KIAA1210, RP11-484L7.2, TOX4, PDE11A, CYB5R4, ZNF562, MAB21L3, SRGAP1, AP002962.1, INTU, CCDC30, ARID3A, ZBTB20, RP11-455G16.1, KCTD19, AC008072.1, CTD-2311M21.2, RP11-10O17.1, ACOT11,
NEDD4, CADPS, TCAF2, BLOC1S6, ATP10B, TRMT9B, TMC2, MYLK3, DZANK1, DDX25, CCDC122, RP11-44F14.1, RAD54L2, ZNF519, SLC35E3, FAM228B, PGM5P2, DAPK2, KIAA1328, ZNF891, TFAP4, C2orf81, RSRC1, TTC34, SLC7A14,
PATE4, GADL1, ZNF383, MIPOL1, ABHD1, TCTN1, EPB41L4A, CCDC180, EFCAB11, RP11-47I22.4, CCDC144A, ZNF154, ZNF445, RPS6KA5, MRPL42, MON1B, DNASE1, RP11-536C10.3, PPIAL4G, EFCAB3, TIAL1, AC073333.1, ZNF549, NQO2, XKR9,
SERTAD4BP, ADAM32, ZSCAN30, UNC80, TMEM182, NEGR1, TNRC6B, CACNB4, ZC3H8, DNAAF4, KCNV1, RPGRIP1, PCBD2, TFPI, RP11-24B13.2, OPHN1, PXYLP1, AKR1B15, SLC4A5, RPAP2, MS4A10, POLR1HASP, C4BPB, UBTFL9, ZNF100
